# Cuta

Organism: Mus musculus
Source: miEAA, NPInter mature

microRNAs (5):
mmu-miR-1192, mmu-miR-1954, mmu-miR-1966-5p, mmu-miR-495-3p, mmu-miR-542-3p
